manchette
Danio rerio, Gene Ontology annotations

A tubular array of microtubules that extends from the perinuclear ring surrounding the spermatid nucleus to the flagellar axoneme. The manchette may also contain F-actin filaments.

Identifier: GO:0002177
Parent terms: is a cellular anatomical structure; part of microtubule cytoskeleton
Aspect: cellular component
Evidence codes: IBA biological aspect of ancestor; ISS sequence or structural similarity

Genes annotated directly (2):
- meig1 (meiosis/spermiogenesis associated 1): is active in, IBA
- ppp1r42 (protein phosphatase 1, regulatory subunit 42): located in, ISS
